regulation of neuronal synaptic plasticity (GO:0048168)
Danio rerio, FishEnrichr library GO Biological Process GeneRIF Predicted zscore

Set type: genes predicted for the term from their co-expression with genes already linked to it

Genes (119):
akap12b, alcamb, anln, apela, asb11, aspm, asz1, aurka, aurkb, avd, brd2a, ca15b, ccnd1, ccne1, cdc25b, cdk2, cdt1, cenpw, cep72, cfap53, chd7, cnot8, ctcf, ctnna1, ctnnb2,
cyp11a1.1, ddx27, ddx39ab, ddx4, desi2, dkc1, dmrt1, drc4, dtl, dvl2, eftud2, eif4ebp3l, elavl1a, esco2, etv4, ezh2, fbl, foxh1, foxi1, gdf3, gdf9, gsdf, gspt1l, hcfc1a, hdac1,
hmmr, id1, ift56, irag2, kif17, kri1, larp7, lpar2b, mapk14a, med24, mkks, mpeg1.1, mych, nanog, ncapd2, ncaph, nipblb, nolc1, nucleolin, nusap1, ofd1, pcna, pias4a, pip5k1aa, piwil2,
plk1, plrg1, porcnl, pou5f3, prim1, prmt6, prpf8, rac1a, racgap1, rad21a, rarab, ror2, ruvbl1, ruvbl2, sae1, sall4, sass6, slc16a1b, slc2a10, slc43a1a, smad5, smarca4a, smarcc1a, smyd5, snai1a,
snu13b, sox11b, sox19a, sox3, sp5l, spns1, ssrp1a, stm, tbx16, tdgf1, tor1, ttk, uhrf1, unga, vangl2, vox, vrtn, wee1, wnt8a
